normal telomere length during vegetative growth
Schizosaccharomyces pombe, PomBase single-locus phenotype annotations

A physical cellular phenotype observed in the vegetative growth phase of the life cycle in which telomere length is normal (i.e. indistinguishable from wild type).

Identifier: FYPO:0002687
Parent terms: is a normal subcellular component during vegetative growth; is a normal telomere length

Genes whose perturbation gives this phenotype (41):
- nse2 (Smc5-6 complex non-SMC SUMO ligase subunit Nse2): nse2-SA (amino_acid_mutation, Not assayed or wild type, gel electrophoresis) PMID:24925530
- rad1 (checkpoint clamp complex protein Rad1): rad1-S5 (unknown, Not assayed or wild type, gel electrophoresis) PMID:9487130; rad1-S6 (unknown, Not assayed or wild type, gel electrophoresis) PMID:9487130; rad1-S1 (unknown, Not assayed or wild type, gel electrophoresis) PMID:9487130; 2 more
- cds1 (replication checkpoint kinase cds1): cds1delta (deletion, gel electrophoresis) PMID:9487130; cds1delta (deletion, gel electrophoresis) PMID:26990647; cds1delta (deletion, gel electrophoresis) PMID:12196391
- rad50 (DNA repair protein Rad50): rad50delta (deletion, gel electrophoresis) PMID:15359282; rad50delta (deletion, gel electrophoresis) PMID:12944482; rad50delta (deletion, gel electrophoresis) PMID:12196391
- bqt4 (integral nuclear inner membrane protein Bqt4): bqt4-3E-A (amino_acid_mutation, Not assayed or wild type, Other) PMID:30503780; bqt4-3E-B (amino_acid_mutation, Not assayed or wild type, Enzyme assay data) PMID:30503780
- swi6 (heterochromatin (HP1) family chromodomain protein Swi6): swi6::his1 (disruption, Not assayed or wild type, gel electrophoresis) PMID:8937982; swi6delta (deletion, gel electrophoresis) PMID:29216371; swi6delta (deletion, gel electrophoresis) PMID:26990647
- cdc2 (cyclin-dependent protein kinase Cdk1/Cdc2): cdc2-3w (amino_acid_mutation, Not assayed or wild type, gel electrophoresis) PMID:9487130
- pof8 (LARP7 family RNA-binding protein Pof8/Lar7): pof8-K18E (amino_acid_mutation, Not assayed or wild type, gel electrophoresis) PMID:33378677
- rad21 (mitotic cohesin complex non-SMC subunit Rad21): rad21-45 (amino_acid_mutation, Not assayed or wild type, gel electrophoresis) PMID:9487130
- tsn1 (translin): tsn1delta (deletion, gel electrophoresis) PMID:27183912
- teb1 (Myb family telomere binding protein): teb1-1 (amino_acid_mutation, Not assayed or wild type, gel electrophoresis) PMID:23314747
- est1 (telomerase regulator Est1): ccq1(131-735)-13xMyc-est1 (fusion_or_chimera, Not assayed or wild type, gel electrophoresis) PMID:29216371; ccq1-T93A-13xMyc-est1 (fusion_or_chimera, Not assayed or wild type, gel electrophoresis) PMID:29216371; ccq1-13xMyc-est1 (fusion_or_chimera, Not assayed or wild type, gel electrophoresis) PMID:29216371; 1 more
- atg11 (autophagy associated protein kinase regulator Atg11): atg11delta (deletion, Other) PMID:11270572
- rap1 (telomere-binding protein Rap1): rap1-C3 (partial_amino_acid_deletion, Not assayed or wild type, gel electrophoresis) PMID:26063574; rap1deltaBRCT (partial_amino_acid_deletion, Not assayed or wild type, gel electrophoresis) PMID:26063574; rap1-N469A (amino_acid_mutation, Not assayed or wild type, gel electrophoresis) PMID:29149597; 22 more
- clr3 (class 2 histone deacetylase Clr3): clr3delta (deletion, gel electrophoresis) PMID:29216371; clr3-E26 (unknown, Not assayed or wild type, gel electrophoresis) PMID:8937982
- trt1 (telomerase reverse transcriptase Trt1): trt1-PK-tpz1-L499A (fusion_or_chimera, Not assayed or wild type, gel electrophoresis) PMID:25131669; trt1+ (wild_type, Overexpression, gel electrophoresis) PMID:11029034
- clr2 (SHREC complex subunit Clr2): clr2-E22 (unknown, Not assayed or wild type, gel electrophoresis) PMID:8937982
- cay1 (cactin): cay1+ (wild_type, Overexpression, gel electrophoresis) PMID:25398909
- chk1 (protein kinase Chk1): chk1delta (deletion, gel electrophoresis) PMID:9487130; chk1delta (deletion, gel electrophoresis) PMID:19546237; chk1delta (deletion, gel electrophoresis) PMID:12196391
- ebs1 (EST1 family protein): esl1delta (deletion, gel electrophoresis) PMID:12676088
- tfx1 (translin family protein): tfx1delta (deletion, gel electrophoresis) PMID:27183912
- ter1 (ncRNA): ter1+ (wild_type, Overexpression, gel electrophoresis) PMID:26305931; ter1delta-415-507 (partial_nucleotide_deletion, Not assayed or wild type, gel electrophoresis) PMID:26305931
- rad54 (DNA repair protein): rad54delta (deletion, gel electrophoresis) PMID:10373582
- rad3 (ATR checkpoint kinase Rad3): rad3delta (deletion, gel electrophoresis) PMID:20140190; rad3+ (wild_type, Overexpression, gel electrophoresis) PMID:20140190
- dhp1 (5'-3' exoribonuclease Dhp1): rat1-s5 (unknown, Not assayed or wild type, gel electrophoresis) PMID:9572142
- lig4 (DNA repair ligase Lig4): lig4delta (deletion, gel electrophoresis) PMID:11029034; lig4delta (deletion, gel electrophoresis) PMID:11226171
- poz1 (protein Poz1): poz1-F17A (amino_acid_mutation, Not assayed or wild type, gel electrophoresis) PMID:29149597; poz1-R6E (amino_acid_mutation, Not assayed or wild type, gel electrophoresis) PMID:29149597; poz1-W174R (amino_acid_mutation, Not assayed or wild type, gel electrophoresis) PMID:26365187; 9 more
- bqt2 (bouquet formation protein Bqt2): bqt2delta (deletion, gel electrophoresis) PMID:23133674
- pku70 (Ku domain protein Pku70): pku70delta (deletion, cell growth assay) PMID:14654689
- crb2 (DNA repair protein): crb2delta (deletion, gel electrophoresis) PMID:12196391
- rad8 (ATP-dependent chromatin remodeller/ubiquitin-protein ligase E3 Rad8): rad8-190 (unknown, Not assayed or wild type, gel electrophoresis) PMID:9487130
- clr1 (SHREC complex intermodule linker subunit Clr1): clr1-5 (unknown, Not assayed or wild type, gel electrophoresis) PMID:8937982
- mre11 (Mre11 nuclease): mre11delta (deletion, gel electrophoresis) PMID:12944482; mre11delta (deletion, gel electrophoresis) PMID:12196391; rad32-1 (amino_acid_mutation, Not assayed or wild type, gel electrophoresis) PMID:10373582; 1 more
- nbs1 (Mre11 complex BRCT domain subunit Nbs1): nbs1delta (deletion, gel electrophoresis) PMID:20140190; nbs1delta (deletion, gel electrophoresis) PMID:17936710; nbs1delta (deletion, gel electrophoresis) PMID:12944482; 1 more
- ccq1 (shelterin complex HEAT repeat subunit Ccq1): ccq1+ (wild_type, Knockdown, gel electrophoresis) PMID:20709788; ccq1-L177R (amino_acid_mutation, Not assayed or wild type, gel electrophoresis) PMID:26365187; ccq1(64-735)nls (fusion_or_chimera, Not assayed or wild type, gel electrophoresis) PMID:29216371; 5 more
- rik1 (CLRC ubiquitin ligase complex WD repeat protein Rik1): rik1::LEU2 (disruption, Null, gel electrophoresis) PMID:8937982
- stn1 (telomere cap complex subunit Stn1): stn1-195 (amino_acid_mutation, Not assayed or wild type, gel electrophoresis) PMID:29774234
- clr4 (histone lysine H3-K9 methyltransferase (Suv39) Clr4): clr4-S5 (unknown, Not assayed or wild type, gel electrophoresis) PMID:8937982; clr4delta (deletion, gel electrophoresis) PMID:26990647
- rad52 (DNA recombination mediator Rad52 (previously Rad22)): rad52delta (deletion, gel electrophoresis) PMID:24925530; rad22-67 (unknown, Not assayed or wild type, gel electrophoresis) PMID:10373582
- tel1 (ATM checkpoint kinase): tel1delta (deletion, gel electrophoresis) PMID:24925530; tel1delta (deletion, gel electrophoresis) PMID:12944482; tel1delta (deletion, gel electrophoresis) PMID:12196391; 1 more
- tpz1 (telomere-protecting protein): tpz1-K75R (amino_acid_mutation, Not assayed or wild type, gel electrophoresis) PMID:25131669; tpz1-E116R (amino_acid_mutation, Not assayed or wild type, gel electrophoresis) PMID:27253066; tpz1-E108R (amino_acid_mutation, Not assayed or wild type, gel electrophoresis) PMID:27253066; 4 more
